Relations of Homo sapiens THBD in curated interaction databases, through Pathway Commons

THBD interacts with AIG1 (IntAct/BioGRID) [PMID 32296183]; ANGPT1 (BioGRID) [PMID 888800000189]; ANGPT2 (BioGRID) [PMID 888800000189]; APOC2 (BioGRID) [PMID 32296183]; APOC4 (IntAct/BioGRID) [PMID 32296183]; AQP6 (IntAct/BioGRID) [PMID 32296183]; CD79A (IntAct/BioGRID) [PMID 32296183]; CIDEB (IntAct/BioGRID) [PMID 32296183]; CUL3 (BioGRID) [PMID 35563538]; CYBC1 (IntAct/BioGRID) [PMID 32296183]; EBP (IntAct/BioGRID) [PMID 32296183]; ERGIC3 (IntAct/BioGRID) [PMID 32296183]; F2 (BIND/IntAct/BioGRID/HPRD) [PMID 1856869, 2544585, 7615164, 7947765, 8605148, 8663147 and 5 more]; FAM209A (IntAct/BioGRID) [PMID 32296183]; FCER1G (BioGRID) [PMID 32296183]; GPX8 (IntAct/BioGRID) [PMID 32296183]; HRAS (BioGRID) [PMID 30639242]; KIR2DL3 (IntAct/BioGRID) [PMID 32296183]; LMNA (BioGRID) [PMID 24623722]; MMGT1 (IntAct/BioGRID) [PMID 32296183]; MTIF3 (IntAct/BioGRID) [PMID 32296183]; MUC1 (IntAct/BioGRID) [PMID 32296183]; PDZK1IP1 (IntAct/BioGRID) [PMID 32296183]; PF4 (BioGRID/HPRD) [PMID 9395524]; PHF24 (IntAct/BioGRID) [PMID 32296183].
THBD interacts with PROC (HPRD) [PMID 11106601]; PSENEN (IntAct/BioGRID) [PMID 21988832]; RHBDD2 (IntAct/BioGRID) [PMID 32296183]; SERPINA5 (HPRD) [PMID 12878585]; SERPINE1 (HPRD) [PMID 12709053]; SLC19A3 (IntAct/BioGRID) [PMID 32296183]; SLC35C2 (IntAct/BioGRID) [PMID 32296183]; TMEM14B (IntAct/BioGRID) [PMID 32296183]; TMEM35A (IntAct/BioGRID) [PMID 32296183]; TMEM86B (IntAct/BioGRID) [PMID 32296183]; TMX2 (IntAct/BioGRID) [PMID 32296183]; VTN (HPRD) [PMID 12709053].